Organism: Homo sapiens
Source: DoRothEA, low-confidence levels D and E
Confidence scale: A (highest, curated) to E (lowest, predicted from motifs or co-expression)

Confidence E, positive mode of regulation (933):
CALR3, DMD, ITGB7, EFEMP1, TRIM21, CMTM3, LYN, ZFPL1, MAP3K9, LRSAM1, VPS26B, ITGAM, VPS18, SPRED2, ARHGAP45, SPRY2, ZDHHC13, PYROXD1, TEDC2, VASP, SRPK3, MMP14, GOT1, FOXO4, CXCL16,
SCGB1C1, PCBP2, EBNA1BP2, PSG9, FBF1, GPR176, VILL, ZSWIM9, CDK11A, CUL4B, SLC17A5, NIF3L1, EEA1, GPX3, PLXND1, ZNF230, CGGBP1, LEMD3, MRPL3, ANAPC15, HNRNPD, SLC35H1, TSPAN31, XPNPEP1, INTS9,
PTGDS, LILRA6, DLGAP4, SLC40A1, BTBD10, SIGLEC10, DRAM1, TTPAL, SEC24C, TRMT1, MTOR, METTL25B, GLIS3, NEURL1, GTF3C1, ATM, PRRG3, GNPTG, EFNB1, SPARC, CDC73, PDAP1, FRA10AC1, ADAP2, TAF5,
IKBIP, AVEN, ERICH5, SEPTIN9, OVCA2, TMPRSS3, LCK, CTDNEP1, FBXO28, THOC5, NYAP2, REXO5, VCAM1, MGP, TRMT13, SPRED1, PCGF1, NEDD4L, ATXN10, S100B, CTNNA1, AURKAIP1, WARS1, CNPPD1, ERBIN,
ITGB4, PAX6, NDOR1, NPM2, TAF15, SCN9A, DDX39B, SYT12, ZNF397, LIMK1, NSUN2, RAP2C, MEIS2, MEIS3, RNF133, TXNRD2, SLC6A13, MSR1, STK4, PSG11, VAV2, COL4A4, TLCD3B, SOAT1, METTL23,
PRMT1, ZNF316, PATL1, SLC22A16, CSNK2B, PARPBP, STRA6, PIK3R5, R3HDM4, ARID5A, TNFRSF13C, ATP2A1, P3H1, RGS22, TGFB1I1, AKAP13, RPS18, UGGT2, PID1, ZNF286A, ZNF287, TRIM41, MRPS22, NF1, FUT4,
RASGRF1, ANXA5, MMP2, VMA21, QSER1, BUD31, RFC4, TOGARAM2, ZNF768, EVC2, TSSC4, ZNF558, PMP22, YAE1, COL11A2, GABPB1, TNRC6A, GMFB, NIPA1, RND1, LMBRD1, ZC3H4, SLC11A2, SPRY4, UBAP2,
CDK11B, SALL2, TBC1D17, STARD8, MRPL54, ZNF485, FAF2, INO80B, CYP2E1, DPP8, SATB1, SIRPA, DNAAF5, DPPA4, PLEKHA2, CCDC174, GLIPR1, NKIRAS2, MTHFSD, VMP1, BFAR, ICAM4, SH2B3, TCTN3, APBA2,
ZNF333, SERTAD3, SPG11, ATF4, ZNF81, LIMS1, ARSG, TRIM35, FKBP10, C2CD3, PNKD, USPL1, IGSF21, UBE2O, PTK2B, BRD7, MUCL3, BAG6, NSUN5, GSPT1, C9orf40, PPP1R9A, ZNF585A, ITGAV, NTHL1,
PDGFRA, FOXF2, HTR1A, PGM2L1, CMKLR1, SMIM12, GABBR1, ZNF469, PRKCSH, MARK2, CCDC9, NAV1, MRPL27, CX3CR1, TLN2, CHRDL2, C2orf42, ZNF524, XRCC4, UBR5, GABPA, KCTD5, PYM1, MCRS1, NXT2,
RARA, PHC1, MICOS10, TAMALIN, KCND1, FAM174C, PICK1, AZI2, HMBOX1, CORO2B, UBLCP1, PTPN9, TRIM44, ERMN, CLCA1, ENTPD4, ARPC2, PAPSS2, PAX1, ATCAY, KIF4A, MON1B, FAM3D, DDOST, YJEFN3,
MUL1, COL16A1, UBR4, SPACA9, HPS5, PRKAG1, ATP6V1D, AP1M1, GDF10, HNRNPF, EME1, VDR, TMEM92, LUZP6, CIAO3, ARL6IP1, UBL5, ZNHIT2, ARHGAP40, ETV1, EDRF1, DAP, TIMM29, PRPF19, ARF4,
CDHR5, SELENOS, C2, HOXD11, CYTH3, CHST11, ABCC1, TMC6, DENND2D, NDUFV3, PI4K2A, TRIM60, MIB2, TF, NEK8, DIP2B, FBXW9, DRC11, RILPL2, GCNT3, FERMT3, RGL2, WDR26, PIK3R3, UBAC1,
GSDMD, SATB2, FREM3, STC2, EDARADD, PLBD2, GDPD5, ZFHX3, THAP10, SKIDA1, KATNA1, ODAD3, ADAMTS2, CCNYL1, KIFC1, PTPRO, ZNF629, SCYL2, XRCC5, SLC12A7, ARFIP1, AKR1B1, SEC31A, CHTOP, OSMR,
DDR1, COL13A1, TGFB1, ETV4, SLC8A1, FCGR2A, PYCR2, UBXN2B, SCOC, APOM, DNAJC7, RTP3, PTPRJ, ZNF780A, LY75-CD302, TJAP1, PTPRE, AMPD3, PSG2, C19orf44, TMEM219, ZNF585B, TFG, LHFPL2, BBS7,
NGRN, DSE, TNS1, CSNK1A1, KCNRG, GEMIN8, FMOD, TBCC, DAB2, MAGED1, ELP5, PLD3, ACP5, TGIF2, PSG3, NIPBL, ESRP1, FYN, CHMP1A, TMEM167A, ZNF184, TSSK6, NAT16, SERPINF1, VPS37C,
CNDP2, RAB31, METAP1, PPIL1, ZBTB6, ZBTB32, SDC3, TOMM22, PSG8, DNAH3, COLEC12, GNGT2, SLX4, ATG7, ZBTB12, ARFRP1, BRF2, HEG1, PES1, CPEB4, PIK3R4, SSPOP, NRP1, IQSEC2, FBL,
WHR1, SOCS2, CMTM7, EMILIN1, TTC16, BSX, ARID4A, BHLHE40, HDGFL1, AVPR2, GAS6, ZNF222, SIT1, DDX6, CTTN, CFAP57, TAF13, SLC33A2, GABRA1, FZR1, HDAC4, DUSP6, CAPZB, ORAI2, KATNIP,
TBC1D9, DCTD, CD109, ARL5B, TEX22, NCAN, TCL1B, NXN, CYP27B1, AXDND1, INPP1, FBXW2, SNRPB, BPIFB3, TRPV4, KCNB2, CCP110, APOBEC3F, CFAP61, MED17, IGF2BP2, C12orf43, COPB2, TAF1C, GRIN2B,
ABCG5, CEP95, TOMM20L, B3GAT3, LY75, PTGIR, TACC2, TMEM243, TPD52L2, MAPK9, ALK, UBE4A, ZEB2, ABCB8, TSPAN4, GGT6, LYRM1, ASGR2, SMARCAL1, MDGA2, APPL2, UBE2I, AP1B1, ZFP3, AFAP1L1,
TGM7, TSC2, SULT2B1, LAPTM5, AKT1, GMNN, ERI2, CACNB1, PTRH2, SFT2D2, TJP3, PRSS36, SRCIN1, MYO9B, WDR43, ACKR1, ISY1, OTUD5, CHPF2, KLHL21, RAB28, SPNS3, IGF1R, LIN54, SPAM1,
SPATA33, NME8, UFD1, MRM2, DOK4, KLC2, CDCA7L, SHTN1, TOMM5, CYB561, PTPN11, ZNF155, NEXMIF, WDR35, IL36RN, IGDCC4, ENG, DGKH, CD53, ANTKMT, SCGB1C2, KCNV2, GPR107, PPIL3, GPX8,
TMEM87A, BGN, CFAP90, ZNF846, MTMR4, APOBEC3G, HLCS, GOLGA5, ST3GAL5, PRTN3, ZDHHC5, ITPK1, NPR1, RGL1, PPP1R11, FCER1G, PDGFD, NLRC5, CDC37L1, KRT79, CEACAM8, NUDT1, SFXN3, FBLN5, ZNF284,
TIGD1, BCAR3, OGG1, ZNF274, STS, DXO, NPEPL1, ABCD1, HAT1, PNKP, ZNF441, ZBTB11, QNG1, ZNF506, MED18, GATAD1, MOK, CP, SZT2, MED8, OTUD7A, ITIH4, TSNAXIP1, CKS1B, CCDC25,
AADAT, DDX10, MAFF, ACVR1, CYBA, AKT1S1, ABI3, SYP, GABRB3, HSD11B1, TLR1, TRAM2, NDST2, IFITM2, ITGA7, UBA52, HSD11B2, RAB3IL1, LRP1, RCC2, CALN1, ZNF800, NIPAL2, HSPA8, LRRC49,
LGMN, ZNF557, CCDC184, RIPOR1, TEX13C, ZNF653, ZNF875, EDEM1, NOC2L, TUSC3, KLHL17, USP30, DMAP1, FKBP8, PAQR6, DPY19L3, EIF2A, PARP14, PPP2R3A, LDAH, PRDX5, NES, FUT3, MYO3B, CLSTN1,
GDF7, UTS2, REEP3, PRRG2, BTBD17, LPAR5, ZNF20, TRIM26, BRCC3, PSG5, PLOD3, YIPF2, SBNO2, PLXDC2, CYB5R3, UBE2F, TIGD6, ADM5, EYA3, SF3B3, GPANK1, PDE6B, ZNF221, PSG1, OTUD6A,
OLFM1, NUP50, E2F3, FMR1, LOXL3, MICOS10-NBL1, ATP11A, C3orf38, DDX5, TRA2B, GNL1, ZSWIM4, ZNF79, COMT, NOSIP, SGTB, NUP54, CCN2, FAM178B, COG4, CLCF1, SUB1, MAPK11, GCSAML, AGAP9,
TFCP2, ICAM1, ZNF747, POP5, P3H2, PTPRC, GPR78, BMP3, CIB1, ALKBH3, SH3GL1, COX5B, EPHA2, ZNF143, PAX4, GZF1, ADGRB1, SGMS2, SLC22A15, PRKAB1, MTHFD1L, CYREN, VCAN, TLR4, TREML2,
PTPRH, SNU13, ELF5, APH1B, PTPRF, BTBD19, MTERF1, PAFAH1B2, CD37, TNFRSF11A, NUMA1, OGFOD2, TSC22D3, PSAP, AWAT1, MINDY3, TIGD4, LOX, CDH11, ZFR, ADAM33, TMBIM6, PHETA2, PRR16, CFD,
CDC45, TMEM203, CDK13, IDI1, TFAP2A, NPC2, NAA40, BEGAIN, SART3, ADPRS, TNNT3, CNTROB, RCN3, SZRD1, NXPH3, SRBD1, SORBS3, MAP3K7, KCP, SFTA3, GALNT3, ATP13A1, FSCN1, SIGLEC1, PRSS33,
DBR1, TASP1, CCND3, GPSM1, WDR4, FAM32A, HDDC2, NUP214, MZF1, INPP5F, TMEM38A, SULT1A3, SMIM7, MAGEA10, PSG4, MPZL3, AGAP3, CERS6, ASCC2, NDUFA13, LEMD1, MSL1, ZNF618, HMGB1, SEC23A,
APLN, HELZ, ZNF581, MYO1A, PPME1, DLST, FBXL12, CFAP99, ITGA2B, PIH1D1, PSMC2, SURF4, RTN4RL1, FUCA2, PEAR1, ZNF165, TTC23L, TTC17, DCAF15, GLYCTK, RNF145, PPBP, PCBP4, RAB8B, ZNF852,
USP14, FGD5, ABCA2, SGSH, DCUN1D3, TCF7, LY6G5B, IRAK3, CTDSP2, PTPN6, OSTM1, TOR1A, ZNF175, CHUK, DNAJC1, CCAR2, ANKRD42, ABCC3, FIZ1, SCAND3, A2M, MOB1B, TBX3, WDR1, COX20,
NPDC1, EIF5A, DAD1, SHC3, TPM1, ZNF774, TOMM20, TSR3, NUP93, TOMM40, BMP4, GASK1B, MARCHF10, RAB32, UNC13C, RETN, HEXB, LILRB1, VWA7, PREX1, ITFG2, MFN1, DGKE, GRM4, BRD10,
SCN1B, SLITRK3, ZFYVE16, DHRS7C, DHFR2, BEST1, WDR37, TBC1D10C, LPL, AANAT, KLHL6, PSMB8, NSMCE1, RBM8A, MLEC, C17orf67, ARPC3, TPBG, EXOSC4, MMP19, UBA5, GPAA1, L1CAM, DLG4, SMG7,
VEZF1, CCL25, HYAL2, ATRN, NNMT, TENT2, RETREG2, NSUN3, FOLR2, PRF1, MYL11, ANKRD40, RRBP1, EIF4E2, JMJD6, ARPC1B, FAM177B, APOBEC3D, LEFTY1, ZNF223, RHOT2, ISY1-RAB43, IRX5, TRAPPC1, FTHL17,
TGFBI, ZNF837, DTNB, APBA3, ZNF461, CPZ, AHSP, MMD

Transcription factor: ETV5 (ETS variant transcription factor 5)
